Organism: Mus musculus
Source: TFLink, small- and large-scale evidence

Targets (8):
- Bax (BCL2-associated X protein)
- Bcl2 (B cell leukemia/lymphoma 2)
- Bcl2l1 (BCL2-like 1)
- Cdkn1a (cyclin dependent kinase inhibitor 1A)
- Pmaip1 (phorbol-12-myristate-13-acetate-induced protein 1)
- Pou4f2 (POU domain, class 4, transcription factor 2)
- Runx3 (runt related transcription factor 3)
- Syt1 (synaptotagmin I)

Transcription factor: Pou4f1 (POU domain, class 4, transcription factor 1)
